Relations of Homo sapiens MRRF in MSigDB transcription factor motif sets, through Pathway Commons

MRRF has its expression controlled by ATF2; ATF3; ATF4; CEBPG; CREB1; E4F1; JUN; PAX3; SP1; STAT6.